testosterone dehydrogenase [NAD(P)] activity (GO:0030283)
Mus musculus, miEAA, GO Annotations indirect mature

microRNAs (2):
- mmu-miR-17-5p
- mmu-miR-325-3p
